GO term: cellular response to nitrogen dioxide
Species: Mus musculus
Database: Gene Ontology annotations
Description: Any process that results in a change in state or activity of a cell (in terms of movement, secretion, enzyme production, gene expression, etc.) as a result of a nitrogen dioxide (NO2) stimulus.
Identifier: GO:0035714
Synonyms: cellular response to NO2
Parent terms: is a response to nitrogen dioxide; is a cellular response to nitrogen compound; is a cellular response to oxygen-containing compound
Aspect: biological process
Evidence codes: IMP mutant phenotype

Genes annotated directly (1):
- Tnfsf4 (tumor necrosis factor (ligand) superfamily, member 4): involved in, IMP PMID:20659336
